GO term: ureter maturation
Species: Rattus norvegicus
Database: Gene Ontology annotations
Description: A developmental process, independent of morphogenetic (shape) change, that is required for the ureter to attain its fully functional state. The ureter is a muscular tube that transports urine from the kidney to the urinary bladder or from the Malpighian tubule to the hindgut.
Identifier: GO:0035799
Parent terms: is a animal organ maturation; part of ureter development
Aspect: biological process
Evidence codes: ISO sequence orthology

Genes annotated directly (4):
- Aldh1a2 (aldehyde dehydrogenase 1 family, member A2): acts upstream of or within, ISO
- Gata3 (GATA binding protein 3): acts upstream of or within, ISO
- Pax2 (paired box 2): involved in, ISO
- Ret (ret proto-oncogene): acts upstream of or within, ISO
